GO term: S-adenosyl-L-methionine:8-amino-7-oxononanoate transaminase activity
Species: Candida albicans SC5314
Database: Gene Ontology annotations
Description: Catalysis of the reaction: (8S)-8-amino-7-oxononanoate + S-adenosyl-L-methionine = S-adenosyl-4-methylsulfanyl-2-oxobutanoate + (7R,8S)-7,8-diammoniononanoate.
Identifier: GO:0004015
Synonyms: adenosyl methionine-8-amino-7-oxononanoate transaminase activity; adenosylmethionine-8-amino-7-oxononanoate aminotransferase activity; adenosylmethionine-8-amino-7-oxononanoate transaminase activity
Parent terms: is a transaminase activity
Aspect: molecular function
Evidence codes: IBA biological aspect of ancestor

Genes annotated directly (1):
- BIO3: enables, IBA
